Organism: Homo sapiens
Source: Harmonizome dataset HMDB Metabolites of Enzymes
Set type: metabolite
Association: protein-metabolite associations by manual literature curation
Measurement: association by literature curation

Genes (34):
- APOA1 (apolipoprotein A1)
- APOA4 (apolipoprotein A4)
- APOA5 (apolipoprotein A5)
- APOB (apolipoprotein B)
- APOC3 (apolipoprotein C3)
- APOE (apolipoprotein E)
- CD36 (CD36 molecule (CD36 blood group))
- CEL (carboxyl ester lipase)
- CES1 (carboxylesterase 1)
- CETP (cholesteryl ester transfer protein)
- CPT1A (carnitine palmitoyltransferase 1A)
- CPT1B (carnitine palmitoyltransferase 1B)
- CPT2 (carnitine palmitoyltransferase 2)
- DGAT1 (diacylglycerol O-acyltransferase 1)
- DGAT2 (diacylglycerol O-acyltransferase 2)
- LIPA (lipase A, lysosomal acid type)
- LIPC (lipase C, hepatic type)
- LIPE (lipase E, hormone sensitive type)
- LIPF (lipase F, gastric type)
- LIPG (lipase G, endothelial type)
- LPL (lipoprotein lipase)
- MGLL (monoglyceride lipase)
- MOGAT1 (monoacylglycerol O-acyltransferase 1)
- MOGAT2 (monoacylglycerol O-acyltransferase 2)
- MOGAT3 (monoacylglycerol O-acyltransferase 3)
- MTTP (microsomal triglyceride transfer protein)
- P4HB (prolyl 4-hydroxylase subunit beta)
- PLB1 (phospholipase B1)
- PNLIP (pancreatic lipase)
- PNLIPRP1 (pancreatic lipase related protein 1)
- PNLIPRP2 (pancreatic lipase related protein 2 (gene/pseudogene))
- PNPLA3 (patatin like domain 3, 1-acylglycerol-3-phosphate O-acyltransferase)
- PNPLA4 (patatin like domain 4, phospholipase and triacylglycerol lipase)
- SLC27A1 (solute carrier family 27 member 1)

Set: TG(14:0/22:6(4Z,7Z,10Z,13Z,16Z,19Z)/20:4(5Z,8Z,11Z,14Z))
Link: http://www.hmdb.ca/metabolites/HMDB42920
